GO term: phenylalanine 4-monooxygenase activity
Species: Rattus norvegicus
Database: Gene Ontology annotations
Description: Catalysis of the reaction: L-phenylalanine + tetrahydrobiopterin + O2 = L-tyrosine + 4-alpha-hydroxytetrahydrobiopterin.
Identifier: GO:0004505
Synonyms: phenylalanine hydroxylase activity
Parent terms: is a oxidoreductase activity, acting on paired donors, with incorporation or reduction of molecular oxygen, reduced pteridine as one donor, and incorporation of one atom of oxygen
Aspect: molecular function
Evidence codes: IBA biological aspect of ancestor; IDA direct assay; IEA electronic annotation; ISO sequence orthology; ISS sequence or structural similarity

Genes annotated directly (3):
- Pah (phenylalanine hydroxylase): enables, IDA PMID:10839989; IDA PMID:16953590; IEA; ISS; 2 more
- Pcbd1 (pterin-4 alpha-carbinolamine dehydratase 1): enables, ISO
- Pcbd2 (pterin-4 alpha-carbinolamine dehydratase 2): enables, ISO
